Disease: Smith-McCort dysplasia
Species: Xenopus tropicalis
Database: Alliance of Genome Resources disease annotations
Description: A Dyggve-Melchior-Clausen disease that is characterized by short limbs and a short trunk with a barrel-shaped chest.
Identifier: DOID:0060247
Synonyms: SMC
Parent terms: is a Dyggve-Melchior-Clausen disease
Child terms with annotated genes: Smith-McCort dysplasia 1 (1); Smith-McCort dysplasia 2 (1)
Evidence codes: IEA electronic annotation

Associated genes (10):
- dym (dymeclin): implicated via orthology, IEA based on Dym (Mmu)
- rab10 (RAB10, member RAS oncogene family): implicated via orthology, IEA based on SEC4 (Sce)
- rab12 (RAB12, member RAS oncogene family): implicated via orthology, IEA based on SEC4 (Sce)
- rab13 (RAB13, member RAS oncogene family): implicated via orthology, IEA based on SEC4 (Sce)
- rab3a (RAB3A, member RAS oncogene family): implicated via orthology, IEA based on SEC4 (Sce)
- rab3b (RAB3B, member RAS oncogene family): implicated via orthology, IEA based on SEC4 (Sce)
- rab3c (RAB3C, member RAS oncogene family): implicated via orthology, IEA based on SEC4 (Sce)
- rab3d (RAB3D, member RAS oncogene family): implicated via orthology, IEA based on SEC4 (Sce)
- rab8a (RAB8A, member RAS oncogene family): implicated via orthology, IEA based on SEC4 (Sce)
- rab8b (RAB8B, member RAS oncogene family): implicated via orthology, IEA based on SEC4 (Sce)

Further genes annotated to more specific terms (1):
- rab33b (RAB33B, member RAS oncogene family)
